TBC1D31 (Homo sapiens): relations recorded in MSigDB transcription factor motif sets

TBC1D31 has its expression controlled by E2F1; OR5I1; TFDP1.